Organism: Homo sapiens
Source: ChEA3 tissue library, other lower GI
Content: genes co-expressed with the factor in samples of this tissue

Co-expressed genes (300):
FAT3, IL1RAPL1, PDE5A, NFU1P2, RP6-60B16.1, FAT4, KCNT2, NDUFB4P2, FBN2, LDHAL6DP, SGO1P1, SLC5A7, RBM17P2, RP11-292B8.2, GFRA1, LRRN3, SOX11, RBM17P3, MEOX2, LRRTM3, MEIS2, SH3GL3, NRK, TMEFF2, ZEB2,
RP11-160H12.3, RPL23AP33, RPS3AP42, RBMS3, STOX2, CDK6, CTB-56J15.1, PCDH9, CTD-2265D6.2, SCN7A, DNAJA1P4, VN1R76P, RPL17P19, ASCL1, HADHAP1, RP11-119H12.4, PTPRZ1, SEMA3D, RARB, ATRNL1, RPS15AP3, SLITRK6, SEPTIN14P12, HMGA2, H2BC3,
ANK2, KIAA0408, PKIA, RP11-648L3.1, PLAG1, ADGRL3, HNRNPA1P29, ELAVL4, CDH19, CTNNA3, RANP2, MYT1, SORCS3, CNTNAP2, DPPA2P1, TMEM178B, AP000857.2, DMD, RP11-169K19.1, AC005307.3, MTRNR2L11, RPL18AP14, ADGRL2, CCND2, HNRNPCP6,
RP11-311B14.1, PRSS35, CHRM3, CTD-2146O16.1, MTND4LP9, ZNF804A, ROBO2, HDAC1P1, GPC3, RP11-777B9.1, RP11-491H9.3, ANOS1, GAB1, KCNH7, FAM47A, PDE1A, PCDH18, H2AC21, ZNF804B, PDE1C, OR5E1P, FSTL5, SLITRK1, AGKP1, PAICSP4,
ZNF354B, PRKG1, PSMA6P1, ZNF536, HAUS1P3, SOX2, TEX47, NRXN1, CDY4P, AC009474.1, PPP1R3A, LIFR, RP11-673D15.8, SGCD, GPC6, IL1RAPL2, PBX3, HS3ST5, TMPRSS11A, RP11-466H18.1, MTND6P32, RAB3C, HINT2P1, SOX21, TENM1,
WDR74, RP11-5N19.3, APC, HHIP, TAGLN3, MEST, GRIK3, TET1, OR5P2, ALK, RP11-777B9.5, PEG3, NWD2, DCX, MPDZ, COL21A1, RP11-209D20.2, CHL1, SNRPGP12, ASXL3, RIMS3, NELL1, MAP1LC3P, RP11-576C2.1, ZFHX4,
KLHL4, RPL21P109, CNTNAP3B, RP13-395E19.4, LHX8, RBM17P1, NEXMIF, AC243790.1, OR5P4P, IGF2BP1, TEX15, OR5P3, AC011155.1, RP11-424I3.1, RP11-753G20.2, PAX9, NEDD4L, CDON, LAMA4, FAT1, GOT2P1, B3GALT2, CNTN6, SERPINE4P, RP11-556O9.3,
GRHL3, RTTN, ANKRD20A10P, CAMK4, RP11-479F13.1, SERBP1P6, RP11-381E24.4, RP11-17G11.1, ZNF521, CCDC88A, PHOX2B, PHLDB2, TXNP5, PDE3B, H2AC4, KCNH8, RP11-95P9.1, OGN, FAUP2, KITLG, KNTC1, PTGER3, GPR63, PEG10, SULT1E1,
NOL4, CTB-164L20.1, AC019070.1, H1-6, FBN1, RP11-415D17.1, C3orf70, ANKRD50, KCNQ5, SEMA3A, HS6ST2, COLEC10, CXXC4, DRP2, N4BP2, SEMA3C, LUZP2, LSM1P1, H4C6, DRD1, CLASP2, PTPRD, RP11-677N16.1, ACVR2A, PDZRN4,
NECTIN3, CAPNS2, PDE4D, CADM2, SRY, H4C13, NPM1P8, SCN9A, SNX2P2, RP1-62D2.4, ZIK1, BNC2, RP11-21G15.1, GNG2, DUTP3, OVCH2, SYDE2, NEUROD4, KLHL23, GUCY1A1, SLITRK3, LRRC17, ARPP21, H2BC14, TMEM225,
EML4, AMELX, DSCAM, GAPDHP55, DLG2, SNRPGP1, GNB4, GABRB2, ZNF518B, RP11-618N24.1, ST6GALNAC3, CTC-830E23.1, RP11-351O1.3, VSTM2A, STMN2, CNTN4, MTND1P6, KIF5C, TMOD2, EDIL3, TMTC2, IGFBPL1, ADGRB3, TNMD, AKAP6,
FSTL1, ITGA8, MYO1B, RP11-119H12.3, EEIG2, RP11-713H12.2, IQCJ, PGAM1P10, NR3C1, OR6M2P, PGAP1, GPR87, FRMPD4, IGF2BP3, PLXDC2, RP1-106C24.1, NUDT19P4, IBSP, SSBP2, PLP1, PHF3, NXPH2, USP9YP28, TMEM131L, OFD1P4Y

Transcription factor: FOXP2 (forkhead box P2)
